# mitochondrion transport along microtubule (GO:0047497)

Organism: Drosophila melanogaster
Source: FlyEnrichr library GO Biological Process 2018
Set type: genes annotated to a Gene Ontology biological process

Genes (12):
- Aplip1 (APPL-interacting protein 1)
- Arp1 (Actin-related protein 1)
- DCTN1-p150 (Dynactin 1, p150 subunit)
- didum (dilute class unconventional myosin)
- fh (frataxin)
- jar (jaguar)
- Marf (Mitochondrial assembly regulatory factor)
- milt (milton)
- Miro (Mitochondrial Rho)
- Pink1 (PTEN-induced putative kinase 1)
- PolG1 (DNA polymerase gamma subunit 1)
- PolG2 (DNA polymerase gamma subunit 2)
